Organism: Homo sapiens
Source: ChEA3 tissue library, adipose
Content: genes co-expressed with the factor in samples of this tissue

Co-expressed genes (300):
RP11-452K12.6, AC138744.2, TCF21, NKX3-2, TULP2, ADRA2C, RP11-64B16.2, RP11-727F15.14, SRRM3, H4C12, BARX1, MUSK, RP11-181C21.4, ITPRIP, BET1L, WHR1, LRRC32, FUT5, GPR78, GPR150, ZDHHC7, CPZ, MELTF, NLGN2, PRSS53,
KCNK1, GDF15, RUNX2, ASMTL, ARFGAP1, SKOR2, FAM110A, PANX2, SPACDR, SUPT5H, AC067945.3, AKAP17A, ACTG1P18, KRT18P22, FTH1, RP11-779O18.2, ANO7L1, PTPRN, ISL2, SMO, DLG4, A3GALT2, PAPPA, PPP1R18, RAB44,
CRLF1, GGN, SMIM43, RHOBTB2, GARIN4, NUCB1, PDPN, FGF7, ZIC5, AGTRAP, POLG2, THBS2, SART1, UBE2I, CD99, FDPSP3, HLX, RP11-494K3.2, SLC10A1, TMEM44, THBS3, DEPTOR, NMRK2, PBX2, CHST1,
TMEM256-PLSCR3, RNF26, CHD3, SLC16A5, DKK1, RPL23AP93, POFUT2, SLC25A29, ADAMTS2, METTL25B, PLEKHO1, LAMP1, CPNE1, TRPM5, STC2, RP11-196G11.1, DXO, GDI1, SOX15, SLC9A3, ENTPD7, CTSA, GAA, CCR7, NFATC4,
TGIF1, PTGES, CHST14, FXYD5, ZNF316, LAMA1, AC090283.3, OR11M1P, DAXX, MMP2, RP11-309L24.4, SEC22B, EOLA2, NALCN, CD27, HEXA, VKORC1, RP11-12A20.4, OS9, CYP27B1, GRIN3B, GRAMD1A, TMEM59L, MMP14, SLX1A,
YPEL4, ODF2, NFASC, TGFBR3L, SLC2A10, C1QTNF5, PPP1R9B, RARG, RP3-431A14.4, AP000347.4, CERS2, RP11-462D18.2, OR7E47P, SHC3, AGAP6, ARHGEF25, PTK7, UCN, EFEMP2, MGAT1, BGLAP, CCDC181, CDK3, MSH5-SAPCD1, UNC119B,
GNG3, FSTL3, WIPI1, NRN1L, ATF6B, TTC23L, CHMP4B, C1RL, ISLR, PRKCSH, HNRNPA0, RPL8, AMPD2, H1-9P, NBL1, GRN, ANTXR1, ABC14-864958H18.2, RBP5, IL33R, RP11-274B21.12, PELP1, TCEAL3, ATG101, U47924.6,
BASP1, HDAC7, RCC1, LIN37, GABARAPL1, SRSF9, DONSON, IGFBP7, PHF1, IGFBP4, CPSF1, PXN, PPP1R15A, CLEC11A, GNL1, PABPC4, RCC2, SAXO4, RP11-211G3.2, CTB-16J4.1, SALL2, SLC45A3, KCTD11, CARHSP1, CBLN3,
GNB3, SYNGAP1, MFGE8, FBXO41, C1R, RP11-1212A22.4, CLSTN1, IQUB, TMEM79, SULF2, RP11-512N21.1, PUDP, INCA1, SCARF2, RPS21, SPNS1, MOGS, BEST4, HOXB2, ILK, PRR13, RUSC1, RP11-397G5.2, MEX3B, JDP2,
GSTT2B, KTI12, PCBP1, PRDX3P2, DNAJC1, SRRT, MTHFD1L, NBDY, CNIH2, HM13, GDPD3, NBPF8, PTGS1, CHST7, WDR24, ARMH1, NRP2, CDK2, BICD1P1, YTHDF1, RFPL3S, TAGLN2, ACBD3, NPIPP1, CELF6,
TEPSIN, EDC3, LSM14B, IER5L, USP21, SELENON, MED10, COMP, SLC9A5, GADD45A, AP1G2, CNPY3, TMEM214, WDR81, CHRNE, BAG3, AC093724.2, STARD3, PPP1R35, RP11-430G17.1, KCTD13, RPLP1, METTL1, RCN1, ALDH3B1,
GABARAP, KCNJ12, CD276, CTDNEP1, PRR14, SRRM5, NME2, RELA, NOB1, TMEM86B, NUDT18, TMEM265, BRI3, ZSWIM8, ARL4C, HSPB1, PDLIM1, LINC02881, IFITM3, CTA-963H5.5, COLGALT1, TRAF2, PPIC, QSOX1, RTN4RL2

Transcription factor: TFAP2E (transcription factor AP-2 epsilon)
